Gene set: extracellular polysaccharide biosynthetic process (GO:0045226)
Species: Danio rerio
Database: FishEnrichr library GO Biological Process GeneRIF Predicted zscore
Set type: genes predicted for the term from their co-expression with genes already linked to it

Genes (84):
ackr3b, actn2b, acvrl1, ajuba, akt2, amotl2a, boc, cav1, cdh2, cdon, col18a1a, col1a1b, creb3l2, crip2, cxcl18b, cyp26b1, dpt, dtnba, dusp6, ehd1b, epha4a, ephb4b, fermt2, fgf3, fgfr1a,
fgfr2, foxc1b, fzd2, fzd7a, gas6, gata5, gli2a, gpc4, hes1, hgfa, hspb11, hspb7, hspg2, inppl1a, itgb1a, jam3b, jdp2b, klf6a, lamb1a, ldb3a, lrrc39, ltbp3, mdka, meis1b, mmp14a,
mmp14b, mmp2, msrb3, myh10, myo18ab, notch3, nppb, pard6gb, pdgfra, plod1a, plxnb2a.1, ppp2r3a, rab11a, rock2a, s1pr1, sdc2, sdc4, selenon, septin9a, slit3, smad1, socs3a, sox9a, spry4, sulf1,
tcf21, tgfb3, tnnt2a, top2a, tpm4a, vclb, wls, yap1, zeb1b
